dendritic microtubule
Sus scrofa, Gene Ontology annotations

Any microtubule in a dendrite, a neuron projection.

Identifier: GO:1901588
Synonyms: microtubule of dendrite; microtubulus of dendrite
Parent terms: is a microtubule; part of dendrite
Aspect: cellular component
Evidence codes: IEA electronic annotation

Genes annotated directly (3):
- BAG2 (BAG cochaperone 2): colocalizes with, IEA
- MAP1A (microtubule associated protein 1A): located in, IEA
- ZNF804A (zinc finger protein 804A): located in, IEA
